mitochondrial encephalomyopathy
Homo sapiens, Alliance of Genome Resources disease annotations

A heterogenous group of disorders characterized by alterations of mitochondrial metabolism that result in muscle and nervous system dysfunction. These are often multisystemic and vary considerably in age at onset (usually in the first or second decade of life), distribution of affected muscles, severity, and course. (From Adams et al., Principles of Neurology, 6th ed, pp984-5)

Identifier: DOID:890
Synonyms: mitochondrial encephalomyopathies
Parent terms: is a mitochondrial myopathy; is a Metabolic Brain Diseases
Child terms with annotated genes: COX deficiency, infantile mitochondrial myopathy (4); mitochondrial complex V (ATP synthase) deficiency nuclear type 2 (1); Alpers-Huttenlocher syndrome (2); mitochondrial DNA depletion syndrome 5 (1); mitochondrial DNA depletion syndrome 8A (1); mitochondrial DNA depletion syndrome 13 (1); mitochondrial DNA depletion syndrome 14 (1); combined oxidative phosphorylation deficiency 7 (1); combined oxidative phosphorylation deficiency 6 (1); MERRF Syndrome (1); MELAS syndrome (5)
Evidence codes: IAGP association of genotype and phenotype; IEA electronic annotation

Associated genes (14):
- ATP7A (ATPase copper transporting alpha): implicated via orthology, IEA based on Atp7a (Mmu)
- COX11 (cytochrome c oxidase copper chaperone COX11): implicated via orthology, IEA based on COX11 (Sce)
- COX6A1 (cytochrome c oxidase subunit 6A1): implicated via orthology, IEA based on levy (Dme)
- COX6A2 (cytochrome c oxidase subunit 6A2): implicated via orthology, IEA based on levy (Dme)
- COX6B1 (cytochrome c oxidase subunit 6B1): implicated via orthology, IEA based on COX12 (Sce)
- COX6B2 (cytochrome c oxidase subunit 6B2): implicated via orthology, IEA based on COX12 (Sce)
- MT-ATP6 (mitochondrially encoded ATP synthase 6): implicated via orthology, IEA based on mt:ATPase6 (Dme)
- MT-ND3 (mitochondrially encoded NADH dehydrogenase 3): implicated, IAGP PMID:14705112
- OPA1 (OPA1 mitochondrial dynamin like GTPase): implicated via orthology, IEA based on MGM1 (Sce)
- POLG (DNA polymerase gamma, catalytic subunit): implicated, IAGP PMID:12825077
- SDHB (succinate dehydrogenase complex iron sulfur subunit B): implicated via orthology, IEA based on SDH2 (Sce)
- TYMP (thymidine phosphorylase): implicated, IAGP PMID:9924029
- VARS1 (valyl-tRNA synthetase 1): implicated via orthology, IEA based on VAS1 (Sce)
- VARS2 (valyl-tRNA synthetase 2, mitochondrial): implicated via orthology, IEA based on VAS1 (Sce)

Further genes annotated to more specific terms (17):
- AIFM1 (apoptosis inducing factor mitochondria associated 1)
- AQP4 (aquaporin 4)
- COA5 (cytochrome c oxidase assembly factor 5)
- COA6 (cytochrome c oxidase assembly factor 6)
- COX15 (cytochrome c oxidase assembly factor COX15)
- FBXL4 (F-box and leucine rich repeat protein 4)
- MRM2 (mitochondrial rRNA methyltransferase 2)
- MT-CO3 (mitochondrially encoded cytochrome c oxidase III)
- MT-ND1 (mitochondrially encoded NADH dehydrogenase 1)
- MT-ND5 (mitochondrially encoded NADH dehydrogenase 5)
- MT-TL1 (mitochondrially encoded tRNA leucine 1 (UUA/G))
- MTRFR (mitochondrial translation release factor in rescue)
- RRM2B (ribonucleotide reductase regulatory TP53 inducible subunit M2B)
- SCO2 (synthesis of cytochrome C oxidase 2)
- SUCLA2 (succinate-CoA ligase ADP-forming subunit beta)
- TMEM70 (transmembrane protein 70)
- TRMU (tRNA mitochondrial 2-thiouridylase)
